# regulation of epithelial to mesenchymal transition (GO:0010717)

Organism: Danio rerio
Source: FishEnrichr library GO Biological Process 2018
Set type: genes annotated to a Gene Ontology biological process

Genes (9):
ek1, mcrip1, gsc, alx1, loxl2b, llgl2, parp3, loxl2a, hdac4
